# proton-transporting two-sector ATPase complex, proton-transporting domain

Organism: Candida parapsilosis CDC317
Source: Gene Ontology annotations
Aspect: cellular component
Evidence codes: IEA electronic annotation

A protein complex that forms part of a proton-transporting two-sector ATPase complex and carries out proton transport across a membrane. The proton-transporting domain (F0, V0, or A0) includes integral and peripheral membrane proteins.

Genes annotated directly: part of, IEA (4):
atp9, CPAR2_202660, CUP5, VMA11

Further genes annotated to more specific terms (4):
- CPAR2_212610 (H(+)-transporting V0 sector ATPase subunit e)
- CPAR2_402330 (H(+)-transporting V0 sector ATPase subunit d)
- STV1 (Stv1p)
- VPH1 (H(+)-transporting V0 sector ATPase subunit a)

Identifier: GO:0033177
Parent terms: is a membrane protein complex; part of proton-transporting two-sector ATPase complex
Child terms with annotated genes: proton-transporting V-type ATPase, V0 domain (7)
